Transcription factor: ZNF296 (zinc finger protein 296)
Species: Homo sapiens
Database: DoRothEA, low-confidence levels D and E
Confidence scale: A (highest, curated) to E (lowest, predicted from motifs or co-expression)

Confidence E, positive mode of regulation (629):
RHPN1, CDCA8, SF3B4, CDC42BPG, MYBL2, COL17A1, ILDR1, PRDX5, DQX1, PLCH2, MAGIX, NHSL3, SLC66A1, MACC1, BAIAP2L2, LRRC45, PLAC8, TP53I13, SPIB, NTN5, SH2D3A, LBHD1, ZNF574, FGD3, ABCC3,
MTG1, DNAJC4, RFX1, CXXC1, GRID2IP, SDC1, FGFR4, CRACR2B, IP6K2, PPFIA3, PLXNB2, ALS2CL, NOXA1, TEX264, RAB25, RABGGTA, ACSF2, STON2, SWSAP1, PRAM1, DTX2, PTRHD1, S1PR5, FBXW9, CALML6,
WNT7B, GRHL2, NAGPA, MYCL, HSD17B8, HDHD3, ADGRG5, EPN3, TKFC, BBLN, JUP, GSS, APOBEC3D, CCDC120, PRXL2B, PTPN6, NEIL1, TNFRSF14, SEPTIN1, PRSS27, GRK2, WWTR1, SLC4A11, LPAR2, SAMD10,
DAGLB, SCO2, KLC3, EZH2, PABPC1L, TSEN54, SLC33A2, FRAT2, MFSD12, IGSF22, CYP2J2, SACK1F, ZMYND19, TEDC1, TACC3, CD37, TMEM134, KIF22, EPS8L2, NKPD1, ZNF497, FOXJ1, ESRP2, DDX41, SPINT2,
CHTF18, GPSM3, ZNF726, LRRC56, SH2D4A, PRKCD, CLN3, RHBDL2, FANCG, ERBB2, IKBKE, SUGP1, S100A14, PTPN18, IRF5, UNC93B1, ARHGAP27, PRSS22, IGSF9, ORC6, NELFA, ETV2, CSK, SLC52A1, TESMIN,
CTNNA1, PKP3, DGCR6L, EPHA1, ZNF628, RECQL5, TBCC, PFKL, FZR1, TONSL, MGAT4B, ABHD11, MCRIP2, DTYMK, FXYD3, MLF1, FBXL8, TBC1D10C, MAPK13, TTC22, APOC2, C1orf74, GGA1, DEGS2, WFIKKN1,
MYH14, ZC3H12D, EME2, EFNA4, BRI3BP, XYLT2, WDR24, USP43, ZNHIT2, ADCK5, LAMC1, PLK1, SAMD5, SH3BP1, CLDN7, PPFIBP2, ABHD15, C6orf132, CCDC138, CPTP, SH3RF2, TMEM175, TGM1, AMDHD2, THEM6,
PAK4, PLEKHA7, BPNT2, SGSM3, EYA2, SAMD12, MEI1, ALDH3A1, ZNF814, TBC1D2, ATP5IF1, F12, MREG, PODXL2, RINL, GRAMD1C, RNASET2, SSH3, OGFOD2, ARHGEF5, OAS1, IL6ST, MST1R, TSLIG3C, SYK,
NHERF1, GMIP, ORAI1, CLIC3, ARMH1, SORD, RARG, CDT1, RTKN, ZFPM1, FDXR, SNORC, LARGE2, GRTP1, LLGL2, TNK1, TMC8, IL2RG, TOR2A, BAX, BARX2, TTC21A, TMED3, GIPC1, TET3,
TNFRSF25, PTCD1, TTLL12, RCE1, KREMEN2, MYL5, PRKCZ, TGFA, SMPD3, TIMM13, SAPCD2, ZNF688, PLEKHG6, STARD10, SIPA1L3, TMPRSS13, TBC1D22A, SLC26A6, TMEM102, SOWAHD, BRAT1, LAMTOR4, SPRN, TRAPPC6A, KDM2B,
MATK, RBBP8NL, TMEM238, LMTK3, OSBPL7, COQ4, TECR, DENND2D, NAPRT, HES2, ITGB1, P2RX4, HSD11B1L, ARHGAP45, FCHO1, ARHGEF16, ATP2A3, CAPG, INAVA, PUSL1, COASY, HSBP1L1, EFNA3, TSPO, SFXN5,
PWWP2B, RASSF5, FHDC1, TMEM184A, RAC3, PODNL1, HDDC3, RAPGEFL1, DEF6, SPIRE2, IL11RA, BICDL1, FUT2, UNC5CL, ADAT3, SCAMP4, OSBPL3, EPN1, FNDC10, STAP2, NUP210, ANKMY1, LYPD6B, SNAI3, GGT6,
SLC75A1, TOP6BL, FAAH2, RABEP2, CAPS, SYT8, CYP2W1, IRX5, MINK1, AMN, RIN1, BLNK, KRTCAP3, DYNC2I2, SFI1, PPP1R37, ERMP1, TP53I3, GUSB, PTK2B, DGKQ, SLC16A13, AKR1A1, TMC6, DHRS1,
PPP1R13L, PCP2, STX10, PSD4, TARBP2, TRIM11, NPAS1, GEMIN7, RPIA, CYBA, CELSR1, NIPSNAP1, FOXM1, RAB11FIP4, EVPL, REEP4, SLC52A2, UBA2, YDJC, ZNF408, LTB4R, ASCC2, RNF166, LMNTD2, SLC67A1,
WNT4, AFMID, PASK, CNKSR1, ST6GALNAC2, IL18, PARVA, C1orf159, SEMA4D, REPIN1, DCAF15, TRABD, OTUB1, TBC1D10B, TLN1, CFAP119, EPHA10, MSRB3, CLIC4, SMAGP, OXSM, GAA, CCDC24, NUDT22, PHKG2,
NR6A1, ST14, IQGAP2, CYB561, CIAO3, ARID3B, TPRN, BIK, TSTD1, C19orf48P, ANTXR2, KLHL17, EFNB1, SIRT6, ARRDC1, NMU, ABCA7, ZNF823, MBD3, FAM78A, ESPN, CBX4, CARMIL2, SLC12A8, LPAR5,
FBXO46, CKMT1B, PAFAH1B3, CCDC88C, SERINC2, TRADD, RNF223, CLBA1, PCNX3, RNF43, LPP, SOX15, CYB561A3, PPP1R16A, ZDHHC12, CCDC88B, EBP, PPP1CA, MVK, MCM7, COMTD1, EPS8L1, PRR15L, AP1M2, RAD9A,
DCST1, CCDC137, AP1B1, STXBP2, PRR7, TIMCC, MROH6, ULK3, PYCARD, SIRT7, AQP3, DOCK11, CYSRT1, BICDL2, PITX1, CDS1, FUT6, PPIL2, ASCL2, HSD11B2, CYB561D2, TMEM79, NCLN, FAAH, CC2D1A,
AP1G2, ALDH16A1, PGAP3, SLC39A4, P4HTM, NECTIN4, CASP2, NUDT16L1, VAMP8, BRME1, CNFN, TLCD1, NUAK2, EML2, NGEF, CARMIL3, CORO2A, STON1, MGST2, C21orf58, LIMK1, KIFC2, HOOK2, PBX4, VPS9D1,
PTK6, RIPK3, GRB7, RAB26, DENND1C, EPHX3, MAP4K1, RGS14, FA2H, SH3YL1, RITA1, LSR, SPINT1, PLOD2, CLDN4, ATP13A4, FCSK, CCNF, KCNN4, LIG1, MKRN2OS, TRPV4, MARVELD2, OVOL1, ZNF675,
VAV3, SARS2, YIPF2, PLD2, TNK2, TBX6, ATG16L2, ZNF385A, ITGA1, RNPEP, CLMB, NUDT14, TSC22D4, CAPN1, ARF5, DENND6B, PGAP2, MBOAT7, TJP3, LONRF3, CDCA4, CAMSAP3, FBXL6, GSTK1, FAM110A,
PANX2, WDR54, DUS2, ANO9, EPHB3, ARHGAP4, UNC119, KRT19, GALE, SLC25A10, ZNF185, ANKRD13D, SLC12A9, DSG3, RPS6KA1, SCRIB, PLLP, GLI4, SACK1H, MTRF1, RASAL3, SCNN1A, OVOL2, WNT10A, SLC37A2,
DLK2, INKA1, TYSND1, TRAF4, KDF1, HDAC10, RTN4R, REEP6, MROH1, CLDN9, EFHD2, CTSD, NAT14, IQANK1, NEK8, DALRD3, PLPP2, HIP1R, TMEM45B, SIGIRR, ELMO3, PGLS, MAST3, PFKFB4, RHOV,
MGME1, BBC3, DOLPP1, RASSF7, ZNF837, RHBDF2, ZBTB7B, CYP2S1, RAB27B, GTPBP3, CBLC, PLEKHJ1, NUDT8, TEPSIN, IL17RE, DDR1, POLD1, MISP3, TYK2, PNKD, HMGA1, ZNF581, RHBDL1, PYM1, BCL11B,
S100A16, GRN, RNF44, RECQL4, ROGDI, RCC2, LYPLA2, LIMK2, TMC4, CCDC125, VILL, C6orf136, PLEKHG5, CARD14, RALY, SMPD2, IRF6, FERMT2, TRMT2B, MARK2, GMDS, LDLRAP1, NR2F6, PROM2, NBEAL2,
MAP3K9, MEN1, SYTL1, TCF3
